Disease: maturity-onset diabetes of the young type 14
Species: Rattus norvegicus
Database: Alliance of Genome Resources disease annotations
Description: A maturity-onset diabetes of the young that has material basis in heterozygous mutation in the APPL1 gene on chromosome 3p14.
Identifier: DOID:0111111
Synonyms: maturity-onset diabetes of the young-14; MODY14
Parent terms: is a maturity-onset diabetes of the young
Evidence codes: IEA electronic annotation

Associated genes (1):
- Appl1 (adaptor protein, phosphotyrosine interacting with PH domain and leucine zipper 1): implicated via orthology, IEA based on APPL1 (Hsa)
